dATP biosynthetic process
Rattus norvegicus, Gene Ontology annotations

The chemical reactions and pathways resulting in the formation of dATP, deoxyadenosine triphosphate (2'-deoxyadenosine 5'-triphosphate).

Identifier: GO:0006175
Synonyms: dATP anabolism; dATP biosynthesis; dATP formation; dATP synthesis
Parent terms: is a purine deoxyribonucleotide biosynthetic process; is a deoxyribonucleoside triphosphate biosynthetic process; is a purine deoxyribonucleoside triphosphate biosynthetic process; is a dATP metabolic process
Aspect: biological process
Evidence codes: ISO sequence orthology

Genes annotated directly (1):
- Adk (adenosine kinase): acts upstream of or within, ISO
